# Split-Hand/Foot Malformation

Organism: Homo sapiens
Source: Enrichr library DisGeNET
Set type: genes associated with a disease
Resource: https://www.disgenet.org

Genes (34):
- IGF2 (insulin like growth factor 2)
- RUNX2 (RUNX family transcription factor 2)
- WNT10B (Wnt family member 10B)
- SHFM2 (split hand/foot malformation (ectrodactyly) type 2)
- SHFM5 (split hand/foot malformation (ectrodactyly) type 5)
- CKAP4 (cytoskeleton associated protein 4)
- SHFL1 (Split-hand/foot malformation with long bone deficiency 1)
- GLI2 (GLI family zinc finger 2)
- QTRT1 (queuine tRNA-ribosyltransferase catalytic subunit 1)
- EVX2 (even-skipped homeobox 2)
- SPEN (spen family transcriptional repressor)
- SEM1 (SEM1 26S proteasome subunit)
- RALB (RAS like proto-oncogene B)
- EN1 (engrailed homeobox 1)
- USP14 (ubiquitin specific peptidase 14)
- RAC1 (Rac family small GTPase 1)
- INSIG2 (insulin induced gene 2)
- SHFM3 (Split-hand/foot malformation 3)
- LBX1 (ladybird homeobox 1)
- LINC01101 (long independently transcribed non-coding RNA 1101)
- TP63 (tumor protein p63)
- SNX3 (sorting nexin 3)
- INHBB (inhibin subunit beta B)
- RPE65 (retinoid isomerohydrolase RPE65)
- UBE2I (ubiquitin conjugating enzyme E2 I)
- EEC1 (ectrodactyly, ectodermal dysplasia and cleft lip/palate syndrome 1)
- UVRAG (UV radiation resistance associated)
- BHLHA9 (basic helix-loop-helix family member a9)
- HOXD@ (homeobox D cluster)
- CDH3 (cadherin 3)
- DLX5 (distal-less homeobox 5)
- UGT8 (UDP glycosyltransferase 8)
- FBXW4 (F-box and WD repeat domain containing 4)
- FGFR1 (fibroblast growth factor receptor 1)
